PD229654
Homo sapiens, Probes & Drugs

Targets (7):
- GAA (alpha glucosidase): biochemical pActivity 4.55
- KMT2A (lysine methyltransferase 2A): biochemical pActivity 4.9
- MEN1 (menin 1): biochemical pActivity 4.9
- MITF (melanocyte inducing transcription factor): cellular pActivity 5.23
- NPC1 (NPC intracellular cholesterol transporter 1): biochemical pActivity 5.8
- RAB9A (RAB9A, member RAS oncogene family): biochemical pActivity 7.5
- RORC (RAR related orphan receptor C): biochemical pActivity 4.7
